Disease: Shukla-Vernon syndrome
Species: Drosophila melanogaster
Database: Alliance of Genome Resources disease annotations
Description: A syndrome characterized by global developmental delay, variably impaired intellectual development, variable dysmorphic features, and behavioral abnormalities, including autism spectrum disorder and ADHD that has material basis in hemizygous mutation in the BCORL1 gene on chromosome Xq26.1.
Identifier: DOID:0111841
Synonyms: BCORL1-RELATED CONDITION; SHUVER
Parent terms: is a X-linked recessive disease; is a syndrome; is a Neurodevelopmental Disorders
Evidence codes: IEA electronic annotation

Associated genes (1):
- CG14073 (uncharacterized protein): implicated via orthology, IEA based on BCORL1 (Hsa)
